Organism: Drosophila melanogaster
Source: Alliance of Genome Resources disease annotations
Evidence codes: IEA electronic annotation

Associated genes (1):
- betaTub56D (beta-Tubulin at 56D): implicated via orthology, IEA based on TUBB (Hsa)

Disease: complex cortical dysplasia with other brain malformations 6
A complex cortical dysplasia with other brain malformations that has material basis in autosomal dominant inheritance of heterozygous mutation in the tubulin beta class I (TUBB) gene on chromosome 6p21.
Identifier: DOID:0090136
Synonyms: CDCBM6
Parent terms: is a autosomal dominant disease; is a complex cortical dysplasia with other brain malformations
